Organism: Homo sapiens
Source: miEAA, GO Annotations indirect mature

microRNAs (1):
hsa-miR-490-3p

microRNA set: bilirubin transmembrane transporter activity (GO:0015127)
